foramen ovale closure
Bos taurus, Gene Ontology annotations

The morphogenetic process in which the foramen ovale closes after birth, to prevent blood flow between the right and left atria. In the fetal heart, the foramen ovale allows blood to enter the left atrium from the right atrium. Closure of the foramen ovale after birth stops this blood flow.

Identifier: GO:0035922
Synonyms: foramen ovale of heart closure
Parent terms: is a anatomical structure morphogenesis; part of cardiac septum morphogenesis
Aspect: biological process
Evidence codes: IEA electronic annotation

Genes annotated directly (1):
- TBX20 (T-box transcription factor 20): involved in, IEA
